Organism: Saccharomyces cerevisiae
Source: YeastCyc, ConsensusPathDB

Genes (3):
AIM22 LIP2 LIP5

Pathway: lipoate biosynthesis and incorporation (pyruvate dehydrogenase and oxoglutarate dehydrogenase)
